Gene list: sim1
Organism: Homo sapiens
Source: Harmonizome dataset GeneRIF Biological Term Annotations
Set type: biological term
Association: gene-biological term associations from literature-supported statements describing functions of genes
Measurement: association by literature curation
single-minded family bHLH transcription factor 1. SIM1 and SIM2 genes are Drosophila single-minded (sim) gene homologs. SIM1 transcript was detected only in fetal kidney out of various adult and fetal tissues tested. Since the sim gene plays an important role in Drosophila development and has peak levels of expression during the period of neurogenesis,it was proposed that the human SIM gene is a candidate for involvement in certain dysmorphic features (particularly the facial and skull characteristics), abnormalities of brain development, and/or mental retardation of Down syndrome. [provided by RefSeq, Jul 2008] (NCBI Entrez Gene Database, 6492)

Genes (10):
KLF11, BCAN, SIM2, SIM1, TCF7L1, POU4F1, KCTD8, NXPH1, HOXD1, ARNT2
